Organism: Xenopus laevis
Source: Alliance of Genome Resources disease annotations
Evidence codes: IEA electronic annotation

Associated genes (2):
- gata3.S (GATA binding protein 3 S homeolog): implicated via orthology, IEA based on GATA3 (Hsa)
- gata3.L (GATA binding protein 3 L homeolog): implicated via orthology, IEA based on GATA3 (Hsa)

Disease: hypoparathyroidism-deafness-renal disease syndrome
A chromosomal deletion syndrome that is characterized by autosomal dominant inheritance of hypoparathyroidism, sensorineural deafness and progressive renal failure and that has material basis in chromosome deletion that results in haploinsufficiency of the GATA3 gene on chromosome 10p14.
Identifier: DOID:0060878
Synonyms: Barakat syndrome; GATA3-RELATED CONDITION; HDR; HDRS; HDR syndrome; hypoparathyroidism, sensorineural deafness, and renal disease
Parent terms: is a chromosomal deletion syndrome; is a sensorineural hearing loss; is a hypoparathyroidism; is a nephrosis
